Organism: Homo sapiens
Source: DisGeNET, all sources
Class: Disease or Syndrome

Score 0.3 or more (6):
SFTPB NKX2-1 ABCA3 SFTPC TNNT2 MEGF10

Score 0.1 to 0.3 (34):
- ALDH7A1 (aldehyde dehydrogenase 7 family member A1)
- RUNX2 (RUNX family transcription factor 2)
- CHRNG (cholinergic receptor nicotinic gamma subunit)
- FBN1 (fibrillin 1)
- ITGA3 (integrin subunit alpha 3)
- LAMB2 (laminin subunit beta 2)
- MTM1 (myotubularin 1)
- MT-TT (mitochondrially encoded tRNA threonine)
- MYH3 (myosin heavy chain 3)
- NPHS1 (NPHS1 adhesion molecule, nephrin)
- PLAGL1 (PLAG1 like zinc finger 1)
- PLEC (plectin)
- RYR1 (ryanodine receptor 1)
- SNRPB (small nuclear ribonucleoprotein polypeptides B and B1)
- SOX9 (SRY-box transcription factor 9)
- SRP54 (signal recognition particle 54)
- KAT6A (lysine acetyltransferase 6A)
- COLQ (collagen like tail subunit of asymmetric acetylcholinesterase)
- DPM2 (dolichyl-phosphate mannosyltransferase subunit 2, regulatory)
- TRIP4 (thyroid hormone receptor interactor 4)
- CUL7 (cullin 7)
- SLC27A4 (solute carrier family 27 member 4)
- ASCC1 (activating signal cointegrator 1 complex subunit 1)
- SBDS (SBDS ribosome maturation factor)
- ZC4H2 (zinc finger C4H2-type containing)
- HYMAI (hydatidiform mole associated and imprinted)
- RSPH3 (radial spoke head 3)
- TRAF7 (TNF receptor associated factor 7)
- CFAP300 (cilia and flagella associated protein 300)
- UBE3B (ubiquitin protein ligase E3B)
- DNAJC21 (DnaJ heat shock protein family (Hsp40) member C21)
- DNAAF6 (dynein axonemal assembly factor 6)
- SFTPA1 (surfactant protein A1)
- SFTPA2 (surfactant protein A2)

Score below 0.1, mostly text-mined (137):
- SFTPD (surfactant protein D)
- ACE (angiotensin I converting enzyme)
- IL10 (interleukin 10)
- IL6 (interleukin 6)
- IL1B (interleukin 1 beta)
- NOS3 (nitric oxide synthase 3)
- PRPH2 (peripherin 2)
- IL1A (interleukin 1 alpha)
- SCGB1A1 (secretoglobin family 1A member 1)
- CPAP (centrosome assembly and centriole elongation protein)
- ABCA4 (ATP binding cassette subfamily A member 4)
- NR3C1 (nuclear receptor subfamily 3 group C member 1)
- HMOX1 (heme oxygenase 1)
- MBL2 (mannose binding lectin 2)
- PLA2G2A (phospholipase A2 group IIA)
- PRPH (peripherin)
- REN (renin)
- ROM1 (retinal outer segment membrane protein 1)
- SCNN1A (sodium channel epithelial 1 subunit alpha)
- TGFB1 (transforming growth factor beta 1)
- TNF (tumor necrosis factor)
- TST (thiosulfate sulfurtransferase)
- VEGFA (vascular endothelial growth factor A)
- ITM2B (integral membrane protein 2B)
- CNMD (chondromodulin)
- RSPH1 (radial spoke head component 1)
- MIR34A (microRNA 34a)
- ADCY9 (adenylate cyclase 9)
- AGT (angiotensinogen)
- AGTR1 (angiotensin II receptor type 1)
- AKT1 (AKT serine/threonine kinase 1)
- ARSD (arylsulfatase D)
- SERPINC1 (serpin family C member 1)
- ATD (asphixiating thoracic dystrophy (chondroectodermal dysplasia-like syndrome))
- ATM (ATM serine/threonine kinase)
- BCL2 (BCL2 apoptosis regulator)
- BMP7 (bone morphogenetic protein 7)
- CA11 (carbonic anhydrase 11 (inactive))
- CASP3 (caspase 3)
- CAT (catalase)
- CD80 (CD80 molecule)
- CLTA (clathrin light chain A)
- ATF2 (activating transcription factor 2)
- CRK (CRK proto-oncogene, adaptor protein)
- MAPK14 (mitogen-activated protein kinase 14)
- CST3 (cystatin C)
- CCN2 (cellular communication network factor 2)
- CTNNB1 (catenin beta 1)
- CYP1A2 (cytochrome P450 family 1 subfamily A member 2)
- CYP3A7 (cytochrome P450 family 3 subfamily A member 7)
- CYP3A5 (cytochrome P450 family 3 subfamily A member 5)
- EDN1 (endothelin 1)
- ELANE (elastase, neutrophil expressed)
- SERPINB1 (serpin family B member 1)
- EPO (erythropoietin)
- F3 (coagulation factor III, tissue factor)
- FGF7 (fibroblast growth factor 7)
- FGFR4 (fibroblast growth factor receptor 4)
- FN1 (fibronectin 1)
- FUSE (polykaryocytosis promoter)
- GATA6 (GATA binding protein 6)
- GDNF (glial cell derived neurotrophic factor)
- GLRX (glutaredoxin)
- GSK3B (glycogen synthase kinase 3 beta)
- GUCY2D (guanylate cyclase 2D, retinal)
- HMGB1 (high mobility group box 1)
- FOXA2 (forkhead box A2)
- HSPA1A (heat shock protein family A (Hsp70) member 1A)
- HSPA1B (heat shock protein family A (Hsp70) member 1B)
- NDST1 (N-deacetylase and N-sulfotransferase 1)
- TNC (tenascin C)
- IL4 (interleukin 4)
- CXCL8 (C-X-C motif chemokine ligand 8)
- IL18 (interleukin 18)
- KCNJ13 (potassium inwardly rectifying channel subfamily J member 13)
- MIF (macrophage migration inhibitory factor)
- MMP9 (matrix metallopeptidase 9)
- NOS1 (nitric oxide synthase 1)
- SERPINE1 (serpin family E member 1)
- SERPINA1 (serpin family A member 1)
- PLA2G1B (phospholipase A2 group IB)
- SRGN (serglycin)
- MAPK1 (mitogen-activated protein kinase 1)
- PROS2P (protein S (beta) pseudogene)
- PTBP1 (polypyrimidine tract binding protein 1)
- PTPRC (protein tyrosine phosphatase receptor type C)
- RAD1 (RAD1 checkpoint DNA exonuclease)
- RAB27A (RAB27A, member RAS oncogene family)
- RHO (rhodopsin)
- ROCK1 (Rho associated coiled-coil containing protein kinase 1)
- SLC22A4 (solute carrier family 22 member 4)
- SOD1 (superoxide dismutase 1)
- SOD2 (superoxide dismutase 2)
- SOD3 (superoxide dismutase 3)
- AURKA (aurora kinase A)
- TAPBP (TAP binding protein)
- TGM2 (transglutaminase 2)
- TLR2 (toll like receptor 2)
- TLR4 (toll like receptor 4)
- TTF1 (transcription termination factor 1)
- TTN (titin)
- VDR (vitamin D receptor)
- AIMP2 (aminoacyl tRNA synthetase complex interacting multifunctional protein 2)
- PLA2G6 (phospholipase A2 group VI)
- PLA2G10 (phospholipase A2 group X)
- BHLHE40 (basic helix-loop-helix family member e40)
- ADIPOQ (adiponectin, C1Q and collagen domain containing)
- GRAP2 (GRB2 related adaptor protein 2)
- PCYT1B (phosphate cytidylyltransferase 1B, choline)
- ROCK2 (Rho associated coiled-coil containing protein kinase 2)
- AHSA1 (activator of HSP90 ATPase activity 1)
- RNF19A (ring finger protein 19A, RBR E3 ubiquitin protein ligase)
- POLDIP2 (DNA polymerase delta interacting protein 2)
- HPGDS (hematopoietic prostaglandin D synthase)
- MBL3P (mannose-binding lectin family member 3, pseudogene)
- TREM1 (triggering receptor expressed on myeloid cells 1)
- PARPBP (PARP1 binding protein)
- CHPT1 (choline phosphotransferase 1)
- PTBP2 (polypyrimidine tract binding protein 2)
- LPCAT1 (lysophosphatidylcholine acyltransferase 1)
- RAMAC (RNA guanine-7 methyltransferase activating subunit)
- PHF5A (PHD finger protein 5A)
- UCN3 (urocortin 3)
- CYGB (cytoglobin)
- SLCO6A1 (solute carrier organic anion transporter family member 6A1)
- CCDC26 (CCDC26 long non-coding RNA)
- HCA1 (Hypercalciuria, absorptive, 1)
- GSTK1 (glutathione S-transferase kappa 1)
- MALAT1 (metastasis associated lung adenocarcinoma transcript 1)
- NPSR1 (neuropeptide S receptor 1)
- MIR200A (microRNA 200a)
- MIR216A (microRNA 216a)
- MIR26B (microRNA 26b)
- MIR431 (microRNA 431)
- SOD2-OT1 (SOD2 overlapping transcript 1)
- LINC01672 (long independently transcribed non-coding RNA 1672)
- RN7SL263P (RNA, 7SL, cytoplasmic 263, pseudogene)

Disease: Respiratory Distress Syndrome, Newborn
UMLS: C0035220
